Organism: Homo sapiens
Source: Harmonizome dataset GO Molecular Function Annotations 2025
Set type: molecular function
Association: gene-molecular function associations from curated gene annotations
Measurement: association by literature curation

Genes (22):
CHRAC1, DNTT, POLA1, POLD1, POLD3, POLD4, POLE, POLE2, POLE3, POLE4, POLG2, POLGARF, POLH, POLI, POLK, POLL, POLM, POLN, PRIMPOL, REV1, REV3L, TERT

Gene list: DNA polymerase activity
Catalysis of the reaction: deoxynucleoside triphosphate + DNA(n) = diphosphate + DNA(n+1); the synthesis of DNA from deoxyribonucleotide triphosphates in the presence of a nucleic acid template and a 3'hydroxyl group. (Gene Ontology, GO_0034061)
Link: http://amigo.geneontology.org/amigo/term/GO:0034061
